Organism: Homo sapiens
Source: Alliance of Genome Resources disease annotations
Evidence codes: IAGP association of genotype and phenotype

Associated genes (1):
- POMK (protein O-mannose kinase): implicated, IAGP

Disease: muscular dystrophy-dystroglycanopathy type C12
A muscular dystrophy-dystroglycanopathy characterized by limb-girdle congenital muscular dystrophy and cognitive impairment that has material basis in homozygous or compound heterozygous mutation in the POMK gene on chromosome 8p11.21.
Identifier: DOID:0112381
Synonyms: LGMD due to POMK deficiency; Limb-girdle muscular dystrophy due to POMK deficiency; MDDGC12; MUSCULAR DYSTROPHY-DYSTROGLYCANOPATHY (LIMB-GIRDLE), TYPE C, 12; MUSCULAR DYSTROPHY-DYSTROGLYCANOPATHY, LIMB-GIRDLE, POMK-RELATED
Parent terms: is a autosomal recessive limb-girdle muscular dystrophy; is a muscular dystrophy-dystroglycanopathy
